GO term: meiotic mismatch repair
Species: Rattus norvegicus
Database: Gene Ontology annotations
Description: A system for the identification and correction of base-base mismatches, small insertion-deletion loops, and regions of heterology that are present in duplex DNA formed with strands from two recombining molecules. Correction of the mismatch can result in non-Mendelian segregation of alleles following meiosis.
Identifier: GO:0000710
Parent terms: is a mismatch repair; is a meiosis I cell cycle process
Aspect: biological process
Evidence codes: IEA electronic annotation; ISO sequence orthology

Genes annotated directly (2):
- Pms2 (PMS1 homolog 2, mismatch repair system component): involved in, IEA; ISO
- Mlh1 (mutL homolog 1): involved in, ISO
